Organism: Candida albicans SC5314
Source: Gene Ontology annotations
Aspect: molecular function
Evidence codes: IBA biological aspect of ancestor; IEA electronic annotation

Genes annotated directly (5):
- BUD21 (Bud21p): enables, IEA
- CAALFM_C110880WA (snoRNA-binding rRNA-processing protein): enables, IEA; IBA
- NOP10 (snoRNP complex protein): enables, IEA
- NOP5 (RNA-processing protein): enables, IEA; IBA
- SIK1 (snoRNP complex protein): enables, IEA; IBA

Genes annotated directly: enables, IBA (7):
- RRP9 (Rrp9p)
- CAALFM_CR00460CA (snoRNA-binding rRNA-processing protein)
- CAALFM_C114080WA (snoRNA-binding rRNA-processing protein)
- IMP4 (snoRNA-binding rRNA-processing protein)
- ENP1 (snoRNA-binding rRNA-processing protein)
- DIP2 (snoRNA-binding rRNA-processing protein)
- DSE1 (Dse1p)

Further genes annotated to more specific terms (4):
NHP2, UTP13, CAALFM_CR06840WA, GAR1

GO term: snoRNA binding
Binding to a small nucleolar RNA.
Identifier: GO:0030515
Parent terms: is a RNA binding
Child terms with annotated genes: U3 snoRNA binding (2); box H/ACA snoRNA binding (2)
